Organism: Mus musculus
Source: MSigDB 2026.2.Mm, Mammalian Phenotype Ontology

Members (9):
Cdkn2c Cebpb Ctsl Cxcr2 Foxp3 Fzd9 Hr Ikzf1 Il10rb

Gene set: MP_ABNORMAL_LYMPH_NODE_MEDULLA_MORPHOLOGY
any structural anomaly in the area of the lymph node through which lymph leaves the node; it contains macrophages and antibody-secreting plasma cells
Exact source: MP:0002348
